# positive regulation of wound healing

Organism: Homo sapiens
Source: Harmonizome dataset GO Biological Process Annotations 2025
Set type: biological process
Association: gene-biological process associations from curated gene annotations
Measurement: association by literature curation

Any process that increases the rate, frequency, or extent of the series of events that restore integrity to a damaged tissue, following an injury. (Gene Ontology, GO_0090303)

Genes (45):
- APOH (apolipoprotein H)
- HTN1 (histatin 1)
- PRKCE (protein kinase C epsilon)
- FERMT2 (FERM domain containing kindlin 2)
- ARFGEF1 (ARF guanine nucleotide exchange factor 1)
- F12 (coagulation factor XII)
- FERMT1 (FERM domain containing kindlin 1)
- CLEC7A (C-type lectin domain containing 7A)
- ENPP4 (ectonucleotide pyrophosphatase/phosphodiesterase 4)
- HRAS (HRas proto-oncogene, GTPase)
- EMILIN2 (elastin microfibril interfacer 2)
- HPSE (heparanase)
- PTK2 (protein tyrosine kinase 2)
- RREB1 (ras responsive element binding protein 1)
- DUOX1 (dual oxidase 1)
- CLDN1 (claudin 1)
- OCLN (occludin)
- TMEM97 (transmembrane protein 97)
- ADRA2A (adrenoceptor alpha 2A)
- MYLK (myosin light chain kinase)
- DMTN (dematin actin binding protein)
- ITGB1 (integrin subunit beta 1)
- CLDN4 (claudin 4)
- XBP1 (X-box binding protein 1)
- EMILIN1 (elastin microfibril interfacer 1)
- HTN3 (histatin 3)
- VEGFB (vascular endothelial growth factor B)
- REG3G (regenerating family member 3 gamma)
- REG3A (regenerating family member 3 alpha)
- ST3GAL4 (ST3 beta-galactoside alpha-2,3-sialyltransferase 4)
- THBS1 (thrombospondin 1)
- ANXA1 (annexin A1)
- KANK1 (KN motif and ankyrin repeat domains 1)
- SMOC2 (SPARC related modular calcium binding 2)
- MTOR (mechanistic target of rapamycin kinase)
- CLDN3 (claudin 3)
- FOXC2 (forkhead box C2)
- F2R (coagulation factor II thrombin receptor)
- INSL3 (insulin like 3)
- VTN (vitronectin)
- TTF2 (transcription termination factor 2)
- ACTG1 (actin gamma 1)
- HBEGF (heparin binding EGF like growth factor)
- SERPINE1 (serpin family E member 1)
- DUOX2 (dual oxidase 2)

Link: http://amigo.geneontology.org/amigo/term/GO:0090303
